Transcription factor: ZNF248 (zinc finger protein 248)
Species: Homo sapiens
Database: ChEA3 tissue library, adipose
Content: genes co-expressed with the factor in samples of this tissue

Co-expressed genes (300):
SLC10A5, AOC4P, FAM229B, IHO1, KCNMB3, PON3, ZNF257, SOS2, BCLAF3, H4C9, ESCO1, TPRXL, AGGF1, LRRTM2, XXBAC-B562F10.11, CTD-3006G17.2, CTD-3105H18.18, MYO3A, PIGFP2, ANKUB1, RP11-420K14.9, OR4K8P, PRPF38AP2, EIF1P3, HNRNPA1P4,
IFITM5, RP11-87C12.2, AHSP, ZNF80, TEKT3, FRG1EP, ACTBP8, TTPAL, ZFP62, HEMGN, RP11-480I12.9, VWA5B2, ANXA2P2, MAFA, CH17-184J24.1, RP11-20I23.1, SNORC, ZNF559, EPHA10, OR5BK1P, PLPPR3, HRNR, FTH1P10, POC5, RP11-603J24.9,
ICE2, SLC18A2, ZNF99, PCDHB5, RBM14-RBM4, ST8SIA1, ERI2, KRT8P12, TAF5, SAMD5, RP11-561B11.2, LILRA5, RP11-47I22.4, DNAJC2, MMAA, UBE2Q2P2, FGD6, MYCL, RP4-791C19.1, ASPHD2, AMT, SMCHD1, VPS26C, RHEX, BTBD19,
BRD7P2, TRPV3, CYB5R2, AC004386.4, STON2, SEPTIN1, CCP110, TOR1B, MED23, RCOR2, MAP3K12, CALM2P2, ATG12, OLR1, PKD1L1, CPEB2, LBX2, RAG1, WFDC11, TMC1, RP11-608O8.2, AC004980.7, SHLD2P2, GLRX3P2, KRT8P15,
CTC-329H14.1, RP5-837J1.1, ENPP7P9, RP11-288G3.3, TOX4P1, OSBPL7, AC012512.1, ABHD17AP4, GCNT2, ARMH3, KCTD6, CTSV, MXD3, RP11-134E15.2, RP11-889L3.1, RSU1P1, RP11-490H24.5, RBBP4P1, SOX6, NXF3, STIL, OTOGL, DTYMK, ZNF14, ZNF329,
BLOC1S3, DPM1, ZBTB48, UBE2HP1, TCAP, MOV10L1, ZNF432, TTC13, TMC2, FLT3LG, NAIP, CATSPERH, RUBCNL, STAP2, DNAJB5P1, CREBRF, SPTBN4, SPATA31C1, ZNF585A, ZNF101, WDR89, SP6, RSBN1L, TSSK6, BBS9,
CDC5L, RP11-212P7.1, NLRP12, RALGPS1, ZNF445, RP11-411B6.6, CDH12, CCDC93, ESYT3, ZMYM2, SCNN1A, RORA, TTC21A, UBE2Q2P16, EPHA1, BLOC1S5, BIVM-ERCC5, RBM27, MBNL3, R3HCC1L, SNHG33, PEX39, PDZK1IP1, PTRH2, MROH8,
GMCL1, TPD52, TLR4, SLC35D4, RP11-468E2.2, IFT172, H4C16, SPDYE6, TICAM2, SUPT16HP1, RPP14, CENPC, TANGO2, UIMC1, RFFL, RSRC2, NR3C2, FAM86B3P, MITD1, ZNF202, ZNF551, PM20D2, LATS1, MTX3, PCNX4,
ZSWIM9, ZFC3H1, PHACTR1, RAC1P2, SPPL2B, DNAAF10, SBK1, PARP11, IL16, OGFOD3, ZNF234, BCS1L, CST7, RFLNB, CGAS, BSN, ZNF438, KIAA1614, ZNF391, PAQR5, ZDHHC16, RP11-69H7.2, TXNDC16, BSDC1, MARF1,
RNF121, NBPF12, ZNF507, GRK4, TRPC1, NPIPA7, VPS8, CYTH2, SLC18B1, MANSC1, PYCARD, PLD1, GPATCH11, FPR2, ZNF28, CCDC146, BBS2, CLK3, ZNF430, RP11-226E21.4, PHKB, ZNF845, H2AC25, ZNF638, TYW3,
CPQ, CHD7, WDR35, ACTR5, HOXA3, CTD-3092A11.1, GNPDA2, COG8, MAN1A2, COQ7, ZNF653, ZNF77, SPAG17, LSM5, PHF8, SYT2, C2orf42, ZNF721, DUSP28, RPS6KA3, CDC42P6, SANBR, TRAPPC8, STXBP3, ZNF324,
H2BC8, SLC37A3, RIOK2, ZNF689, ZNF654, ARID2, SMC6, COL4A6, DDI2, H2BC9, KLHL2, ZNF813, SLC16A10, INTS6L, RWDD2A, RINT1, TMEM216, TMCC2, AMIGO1, ARHGAP18, TMC5, SPART, FZD3, BRD7, AFF2
